pantothenate kinase-associated neurodegeneration
Saccharomyces cerevisiae S288C, Alliance of Genome Resources disease annotations

A neurodegeneration with brain iron accumulation that has material basis in autosomal recessive inheritance of mutation in the PANK2 gene on chromosome 20p13.

Identifier: DOID:3981
Synonyms: brain iron accumulation type I syndrome; Hallervorden Spatz disease; Hallervorden Spatz syndrome; Harp Syndrome; Hypoprebetalipoproteinemia, Acanthocytosis, Retinitis Pigmentosa, and Pallidal Degeneration; juvenile-onset neuroaxonal dystrophies
Parent terms: is a autosomal recessive disease; is a neurodegeneration with brain iron accumulation; is a movement disease; is a basal ganglia disease; is a Nervous System Heredodegenerative Disorders
Evidence codes: IEA electronic annotation; IMP mutant phenotype; ISS sequence or structural similarity

Associated genes (1):
- CAB1 (pantothenate kinase): implicated, IMP PMID:33396642; ISS based on PANK2 (Hsa) PMID:33396642 | implicated via orthology, IEA based on PANK2 (Hsa), Pank2 (Mmu), fbl (Dme)
